Organism: Homo sapiens
Source: Harmonizome dataset GeneRIF Biological Term Annotations
Set type: biological term
Association: gene-biological term associations from literature-supported statements describing functions of genes
Measurement: association by literature curation

Genes (46):
- LRP8 (LDL receptor related protein 8)
- NOD1 (nucleotide binding oligomerization domain containing 1)
- AREG (amphiregulin)
- CDKN2A (cyclin dependent kinase inhibitor 2A)
- ARF1 (ARF GTPase 1)
- PARD3 (par-3 family cell polarity regulator)
- NAT10 (N-acetyltransferase 10)
- KDR (kinase insert domain receptor)
- NF2 (NF2, moesin-ezrin-radixin like (MERLIN) tumor suppressor)
- APP (amyloid beta precursor protein)
- FANCD2 (FA complementation group D2)
- HTR2A (5-hydroxytryptamine receptor 2A)
- CD36 (CD36 molecule (CD36 blood group))
- UCHL1 (ubiquitin C-terminal hydrolase L1)
- P2RX1 (purinergic receptor P2X 1)
- SUFU (SUFU negative regulator of hedgehog signaling)
- GGT1 (gamma-glutamyltransferase 1)
- ESR1 (estrogen receptor 1)
- SCN5A (sodium voltage-gated channel alpha subunit 5)
- DDR1 (discoidin domain receptor tyrosine kinase 1)
- CX3CL1 (C-X3-C motif chemokine ligand 1)
- ABCD1 (ATP binding cassette subfamily D member 1)
- CIITA (class II major histocompatibility complex transactivator)
- GTF2E2 (general transcription factor IIE subunit 2)
- GRID2 (glutamate ionotropic receptor delta type subunit 2)
- CGB3 (chorionic gonadotropin subunit beta 3)
- TNNC1 (troponin C1, slow skeletal and cardiac type)
- SLC3A2 (solute carrier family 3 member 2)
- APOE (apolipoprotein E)
- MEF2C (myocyte enhancer factor 2C)
- USF2 (upstream transcription factor 2, c-fos interacting)
- POLA1 (DNA polymerase alpha 1, catalytic subunit)
- ARF6 (ARF GTPase 6)
- TMEM243 (transmembrane protein 243)
- PTPN3 (protein tyrosine phosphatase non-receptor type 3)
- BAX (BCL2 associated X, apoptosis regulator)
- PAFAH1B2 (platelet activating factor acetylhydrolase 1b catalytic subunit 2)
- PARD6A (par-6 family cell polarity regulator alpha)
- VANGL1 (VANGL planar cell polarity protein 1)
- USF1 (upstream transcription factor 1)
- ATP1A2 (ATPase Na+/K+ transporting subunit alpha 2)
- FLT1 (fms related receptor tyrosine kinase 1)
- ABCD2 (ATP binding cassette subfamily D member 2)
- PLAUR (plasminogen activator, urokinase receptor)
- ADORA2A (adenosine A2a receptor)
- ABCD3 (ATP binding cassette subfamily D member 3)

Set: carboxy
